# TBK1

Organism: Homo sapiens
Source: Harmonizome dataset NURSA Protein-Protein Interactions
Set type: interacting protein
Association: protein-protein associations by co-occurrence of proteins in complexes recovered using IP-MS
Measurement: protein complex by immuno-precipitation followed by mass spectrometry

TANK-binding kinase 1. The NF-kappa-B (NFKB) complex of proteins is inhibited by I-kappa-B (IKB) proteins, which inactivate NFKB by trapping it in the cytoplasm. Phosphorylation of serine residues on the IKB proteins by IKB kinases marks them for destruction via the ubiquitination pathway, thereby allowing activation and nuclear translocation of the NFKB complex. The protein encoded by this gene is similar to IKB kinases and can mediate NFKB activation in response to certain growth factors. [provided by RefSeq, Oct 2010] (NCBI Entrez Gene Database, 29110)

Genes (1):
- TANK (TRAF family member associated NFKB activator)

Link: http://www.ncbi.nlm.nih.gov/gene/29110
